Disease: mandibuloacral dysplasia type B lipodystrophy
Species: Drosophila melanogaster
Database: Alliance of Genome Resources disease annotations
Description: A mandibuloacral dysplasia that has material basis in compound heterozygous mutation in the ZMPSTE24 gene on chromosome 1p34 and that is characterized by postnatal growth retardation, craniofacial anomalies such as mandibular hypoplasia, skeletal anomalies such as progressive osteolysis of the terminal phalanges and clavicles, and skin changes such as mottled hyperpigmentation and atrophy. The lipodystrophy is characterized by generalized loss of subcutaneous fat involving the face, trunk, and extremities.
Identifier: DOID:0081129
Synonyms: lipodystrophy type B associated with mandibuloacral dysplasia; MADB; Mandibuloacral Dysplasia with Type B Lipodystrophy
Parent terms: is a autosomal recessive disease; is a mandibuloacral dysplasia; is a lipodystrophy; is a Craniofacial Abnormalities
Evidence codes: IEA electronic annotation

Associated genes (4):
- ste24a (prenyl protease type I): implicated via orthology, IEA based on ZMPSTE24 (Hsa)
- ste24c (ste24c prenyl protease type I): implicated via orthology, IEA based on ZMPSTE24 (Hsa)
- ste24b (ste24b prenyl protease type I): implicated via orthology, IEA based on ZMPSTE24 (Hsa)
- CG7573 (uncharacterized protein): implicated via orthology, IEA based on ZMPSTE24 (Hsa)
